microRNA set: MFSD10
Species: Homo sapiens
Database: miEAA, miRTarBase mature

microRNAs (4):
- hsa-miR-192-5p
- hsa-miR-1-3p
- hsa-miR-7-5p
- hsa-miR-124-3p
